Organism: Homo sapiens
Source: Enrichr library Rare Diseases GeneRIF Gene Lists
Set type: genes associated with a disease
Resource: https://www.ncbi.nlm.nih.gov/gene/about-generif

Genes (169):
CD163, CFHR5, TNFSF11, GSN, C1QC, IL21, IL6, ANGPT2, DGKE, AGTR1, IGHA1, TLR7, CX3CL1, ACTN4, NFKB1, PTEN, MBL2, LGALS8, AIM2, MIR30A, TNFSF13B, STAT3, TGFB1, WT1, GSTP1,
IL2RA, IFNG, COL4A3, FGF23, THSD7A, PLG, B2M, C4A, TTC21B, NPHS2, TLR3, FN1, NR3C1, IFNA1, VCAM1, HIF1A, S100A9, MIR155, INF2, MYH9, HLA-DRB3, CFHR3, PLAU, CX3CR1, FCAR,
PRTN3, TLR9, IL1B, IL10, CXCR4, FCGR2A, MIR148B, COL4A5, IL23A, S100A8, NRP1, CYP3A4, MPO, MIF, BSG, HLA-DRB1, SYK, HIPK2, MIR198, SEMA5A, IL17A, NOS3, HMGB1, IL18, KL,
COL4A4, GAS6, MEFV, NPNT, ANXA1, PON1, CCR5, WDR73, IL19, PLA2R1, C3, MIR186, DNASE1, TNFSF10, FCGR2B, SERPINB7, HAVCR1, AGT, FDX1, SERPINE1, TNFSF4, TNFSF13, CFB, CXCL12, ACE,
SEMA3A, TLR4, ITGAM, CCL2, NPPB, VEGFA, CXCL1, MME, LCN2, TNFRSF11A, HSPG2, CFH, TNFRSF1A, TNF, F2R, FAS, TNFRSF1B, C5, S100A4, CD80, CCN2, FCGR3A, BCL2, PLAUR, NLRP3,
PODXL, AGER, MIRLET7B, UMOD, C1QA, LMX1B, MIR221, FLT1, PTGDS, CFHR1, MIR130B, MMP7, SCGB1A1, C1GALT1, HAVCR2, PAX2, IL4, TNIP1, TNFSF12, CD40LG, IFIH1, C1GALT1C1, CXCL8, ADIPOQ, TNFRSF17,
SYNPO, CMIP, HLA-DQB1, CXCL10, MIR21, CRP, ATG5, ICAM1, NOTCH1, HLA-DQA1, AKT1, NPHS1, TRPC6, CAMP, MIR146A, CCR2, FCGR3B, APOL1, GLA

Gene list: Glomerulonephritis
